GO term: endoplasmic reticulum-lysosome membrane contact site
Species: Gallus gallus
Database: Gene Ontology annotations
Description: An organelle membrane contact site between the endoplasmic reticulum membrane and the lysosomal membrane.
Identifier: GO:7770052
Synonyms: ER-lysosome contact site; ER-lysosome MCS; lysosome-ER membrane contact site
Parent terms: is a endoplasmic reticulum-vacuole membrane contact site; is a endoplasmic reticulum-endolysosomal membrane contact site
Aspect: cellular component
Evidence codes: IEA electronic annotation

Genes annotated directly (2):
- ZFYVE27 (zinc finger FYVE-type containing 27): is active in, IEA
- PDZD8 (PDZ domain containing 8): is active in, IEA
